Organism: Homo sapiens
Source: GTRD 20.06
Method: at least one ChIP-seq meta-cluster of the factor in the promoter, -1000 to +100 bp from the transcription start site

Bound genes (155):
RPL11P4, LINC02930, CALM1, TBC1D30, RFTN1, TMCC2, PLPP5, KDM4C, ATP6V1C1, KDM8, ZNF503-AS2, SERINC1, FKBP5, ZNF778, LINC00926, PRSS12, ENSG00000203546, ZNF57, OAT, DDHD1, SPATA33, RUFY3, PRKG1, DNAI4, CCDC9,
GRASLND, USP32, NPR3, ENSG00000215905, STRADA, PHIP, LOXL1-AS1, CERCAM, AC008115.4, FOXN3, RNF24, RNF186-AS1, ENSG00000248114, ZNF546, TSKU, KANSL2, NECTIN1, ANK2, ARRB1, ZNF45, MVP, ENSG00000255627, TMEM131, CEP295, SESN3,
TIMM44, PIGN, ETNPPL, ENSG00000238045, ACSL3, SIRT2, PTPN7, ENSG00000259815, ENSG00000269026, LOC105371574, ENSG00000225760, MED12, PEG13, ENSG00000227946, TCF25, DTD2, PHF3, HMBOX1, LURAP1, PMS1, ENSG00000228976, CHMP1A, MEGF10, MSL3, SGIP1,
LOC105369167, CYP4V2, ENSG00000244676, ZCRB1, MN1, TM7SF3, ORMDL1, AC022392.1, LOXL1, CCDC66, AC007686.3, LOC101929408, RNU6-784P, RNU5A-8P, RPS10P27, CNDP1, PAK3, LOC121627959, AL136298.1, IPO9-AS1, LINC01931, HOXD10, TXLNA, AC027031.2, ZNF551,
MCMBP, SCARB1, CLK2, SLC2A1-DT, ZNF529, ATP6V0A1, MGAT4B, PDPN, NUB1, CFAP36, ZFHX4, CATSPERB, CYRIB, ERCC2, IP6K1, ENSG00000241026, ENSG00000258193, BCR, MPHOSPH10P1, ZNF529-AS1, DIAPH1, QRICH1, RNASEH2C, MCPH1, RAI14,
PRXL2C, Y_RNA, RELCH, GPR137, CPD, P3H3, AL137078.2, CCDC178, PPP2R5C, LINC03021, MIR1273C, ZNF540, PPHLN1, MAFB, ENSG00000271029, ENSG00000245552, AC010997.3, RNU6-1228P, AC010145.1, NAGA, SLC2A1, LRRC34, SQSTM1, LINC01852, SMC6,
ETNK1-DT, TAGAP-AS1, HES1, ZBTB22, RBFOX3

Factor: ZNF585B (zinc finger protein 585B)
